Organism: Mus musculus
Source: miEAA, NPInter mature

microRNAs (2):
- mmu-miR-1928
- mmu-miR-139-5p

microRNA set: NONMMUG014883
